Compound: WAY-330796
Species: Homo sapiens
Database: Probes & Drugs

Targets (4):
- NPC1 (NPC intracellular cholesterol transporter 1): biochemical pActivity 5.85
- RAB9A (RAB9A, member RAS oncogene family): biochemical pActivity 5.85
- CAWG_05553: cellular pActivity 5.46
- MAPT (microtubule associated protein tau): biochemical pActivity 5.55
